# intellectual developmental disorder with ocular anomalies and distinctive facial features

Organism: Homo sapiens
Source: Rat Genome Database disease ontology annotations
Evidence codes: IAGP association of genotype and phenotype

A syndromic intellectual disability that is characterized by global developmental delay, mildly impaired intellectual development, ophthalmologic anomalies, microcephaly or relative microcephaly, hearing loss, and characteristic facial features, and that has material basis in heterozygous mutation in the MTSS2 gene on chromosome 16q22.

Genes annotated directly (1):
- MTSS2 (MTSS I-BAR domain containing 2): IAGP from OMIM; IAGP from ClinVar PMID:25741868

Identifier: DOID:0081301
Synonyms: IDDOF; MTSS2-related neurodevelopmental disorder
Parent terms: is a autosomal dominant disease; is a syndromic intellectual disability; is a Facies; is a Eye Abnormalities
